# medulla intrinsic neuron Mi1

Organism: Drosophila melanogaster
Source: FlyBase phenotype annotations (phenotypic class, or the anatomical structure affected)

Unicolumnar medullary intrinsic neuron with bushy, fine arborizations in medulla layers M1, M5 and M9-10 (Fischbach and Dittrich, 1989; Kind et al., 2021). The projection of this neuron branches at the inner-face of the medulla to form two to three varicose recurrent terminal specializations that extend back up to the inner border of layer M8 (Fischbach and Dittrich, 1989; Morante and Desplan, 2008). In central (non-dorsal margin) columns it receives input from an R8 photoreceptor cell, but connections are substantially weaker in dorsal margin columns (Kind et al., 2021). Pre-synaptic terminals are present mainly in medulla layers M9-M10, but also in all other layers where neurites extend laterally (Pankova and Borst, 2017). It receives input from lamina monopolar neurons L1 and L5 and centrifugal neuron C2 (Takemura et al., 2013). It outputs to T4 neurons and transmedullary neuron Tm3a (Takemura et al., 2013). It is a cholinergic neuron (Hasegawa et al., 2011; Pankova and Borst, 2017). There is usually one of these cells per optic column (Nern et al., 2025).

Genes whose perturbation gives this phenotype (10):
- bsh (brain-specific homeobox): bsh<2> (somatic clone) PMID:23454478; bsh<1> (somatic clone) PMID:23454478
- PlexA (Plexin A): PlexA<22> (P-stage) PMID:38738602
- sens (senseless): sens<E2> (pupal stage, somatic clone) PMID:31175213
- sev (sevenless): sev<14> (pupal stage) PMID:31175213
- fz (frizzled): fz<15> (P-stage, somatic clone) PMID:33113378
- CadN (Cadherin-N): CadN<405> (somatic clone) PMID:21303851; CadN<M19> (somatic clone) PMID:21303851
- hth (homothorax): hth<Meis1-P2> (somatic clone) PMID:21303851
- Sema1a (Semaphorin 1a): Sema1a<k13702> (P-stage) PMID:38738602
- Wnt10 (Wnt oncogene analog 10): Wnt10<1F> (P-stage) PMID:33113378
- fz2 (frizzled 2): fz2<C1> (P-stage, somatic clone) PMID:33113378

Identifier: FBbt:00003776
Synonyms: medullary intrinsic neuron 1; medullary intrinsic neuron Mi1; Mi1
Parent terms: is a medulla intrinsic columnar neuron; is a Notch ON hemilineage secondary neuron; is a adult cholinergic neuron; is a optic lobe narrow field columnar neuron
